Organism: Homo sapiens
Source: Harmonizome dataset InterPro Predicted Protein Domain Annotations
Set type: protein domain
Association: protein-protein domain associations by sequence similarity to domain signatures
Measurement: association by computational motif search

Genes (11):
- PPM1K (protein phosphatase, Mg2+/Mn2+ dependent 1K)
- PPM1G (protein phosphatase, Mg2+/Mn2+ dependent 1G)
- PPM1D (protein phosphatase, Mg2+/Mn2+ dependent 1D)
- ILKAP (ILK associated serine/threonine phosphatase)
- PDP1 (pyruvate dehydrogenase phosphatase catalytic subunit 1)
- PPM1E (protein phosphatase, Mg2+/Mn2+ dependent 1E)
- PDP2 (pyruvate dehydrogenase phosphatase catalytic subunit 2)
- PPM1F (protein phosphatase, Mg2+/Mn2+ dependent 1F)
- PPM1A (protein phosphatase, Mg2+/Mn2+ dependent 1A)
- PPM1L (protein phosphatase, Mg2+/Mn2+ dependent 1L)
- PPM1B (protein phosphatase, Mg2+/Mn2+ dependent 1B)

Gene list: Protein phosphatase 2C, manganese/magnesium aspartate binding site
Link: https://www.ebi.ac.uk/interpro/entry/IPR000222
